Esophageal Neoplasms
Homo sapiens, miEAA, miRWalk Diseases mature

microRNAs (8):
hsa-miR-34a-5p, hsa-miR-296-5p, hsa-miR-143-3p, hsa-miR-196a-5p, hsa-miR-373-3p, hsa-miR-16-2-3p, hsa-miR-375-3p, hsa-miR-10b-5p
